Organism: Homo sapiens
Source: Harmonizome dataset DisGeNET Gene-Disease Associations
Set type: disease
Association: gene-disease associations curated from genetic association studies
Measurement: genetic association by data aggregation from genome-wide association and other genetic association studies

Genes (7):
- AKT1 (AKT serine/threonine kinase 1)
- CTSK (cathepsin K)
- ERBB2 (erb-b2 receptor tyrosine kinase 2)
- MARCHF1 (membrane associated ring-CH-type finger 1)
- PCNA (proliferating cell nuclear antigen)
- STK11 (serine/threonine kinase 11)
- VIP (vasoactive intestinal peptide)

Gene list: Osteogenic Neoplasm
Link: https://www.disgenet.org/browser/0/1/0/C1335146
